Cinchonan-9-ol
Homo sapiens, DSigDB

Evidence: ChEMBL activity

Targets (1):
- CYP3A4 (cytochrome P450 family 3 subfamily A member 4): Potency 25118.9 nM
